Natural killer T (NKT) cell, Lymphoid tissue
Mus musculus, CellMarker 2.0

Cell Ontology: CL:0000623
Tissue: Lymphoid tissue
Condition: normal

Marker genes (6):
- Cd3e (CD3 antigen, epsilon polypeptide): reported as CD3; company (PMID )
- Fcgr3 (Fc receptor, IgG, low affinity III): reported as CD16; company (PMID )
- granzyme: company (PMID )
- Klrb1c (killer cell lectin-like receptor subfamily B member 1C): reported as NK1.1; company (PMID )
- Ncam1 (neural cell adhesion molecule 1): reported as CD56; company (PMID )
- Ptprc (protein tyrosine phosphatase receptor type C): company (PMID )
